Gene set: abnormal pulmonary acinus morphology
Species: Mus musculus (genes given as human orthologs)
Database: Harmonizome dataset MPO Gene-Phenotype Associations
Description: any structural anomaly of the part of the airway consisting of a respiratory bronchiole and all of its branches (Mammalian Phenotype Ontology, MP_0010911)
Link: http://www.informatics.jax.org/searches/Phat.cgi?id=MP:0010911
Set type: phenotype
Association: gene-phenotype associations from phenotyping studies of knockout mice
Measurement: association by various assays depending on phenotype

Genes (183):
ABCA1, ABCA12, ABCA3, ABCG1, ADA, ADAMTS2, ADGRF5, ADRA2B, AFF4, AP3B1, APOE, ATP7A, ATXN1L, B4GALT1, BID, BLOC1S6, BMPER, BMPR2, CAV1, CAV2, CBY1, CCN2, CEBPA, CEBPG, CELSR3,
CFTR, CIC, CITED2, CLIC5, COL27A1, COL2A1, CRB3, CREBBP, CRH, CRHR1, CSF2, CSF2RB, CTSA, CTSK, CUX1, CYP1A2, DBNL, DHCR7, DKC1, DMRT2, DOK7, DPPA4, DUSP1, EDN2, EFEMP2,
EGFR, ELN, EPAS1, ERRFI1, ESR2, FAM20A, FBLN1, FBLN5, FBN1, FENDRR, FGFR2, FLNA, FOXP2, FSTL1, FUT8, G3BP1, GAK, GLCE, GLI2, GRB10, GREM1, GRIN1, HAT1, HBEGF, HCK,
HEY2, HHIP, HIF3A, HIKESHI, HMGN5, HOPX, HOXA5, HPS1, HS6ST1, HSD11B1, HSPA5, IGF1, INPP5D, ITGB6, KDM6B, KL, KMT5B, KRAS, LFNG, LHX4, LIPA, LMNB1, LOX, LOXL1, LPL,
LRP2, LRRK2, LTBP4, LYST, LYZ, MAN1A2, MAPK6, MAPK8IP3, MEG3, MEX3C, MMP14, MORF4L1, NABP2, NDST1, NEDD4L, NEUROD1, NFIB, NKX2-1, NOS2, NOS3, NPAS3, NPC1, NPC2, NR3C1, PAX3,
PDGFA, PDGFRA, PDPN, PECAM1, PHF14, PKDCC, PLA2G15, POLB, PRDX6, PROP1, PSEN1, PSEN2, PTGER4, PTGES3, PTHLH, RAB38, RAF1, RARB, RASSF9, RGN, ROBO1, ROR1, ROR2, RSPO2, S1PR3,
SELENON, SFTPB, SFTPC, SFTPD, SGPL1, SLC27A4, SLC2A10, SLC35C1, SMPD1, SMPD3, SNX5, SOCS1, SP3, SP6, SPTA1, SSR3, TAB1, TCF21, TGFB3, TIE1, TIMP3, TLR4, TMEM38B, TMTC3, TNS3,
TOM1L2, TOMM5, TRIP11, TRPS1, VEGFA, WNT7B, WWTR1, XRCC2
